Organism: Homo sapiens
Source: Enrichr library Rummagene transcription factors
Set type: gene sets mined from supplementary tables of open-access papers
Resource: https://rummagene.com/

Genes (11):
PLA2G3 CYP4A22 CYP4A11 FLNB PPP3CC SEMA3D ATP1A1 ATP2A2 GNA15 ATP1B1 CRHR2

Set: PMC3102637-1471-2105-12-99-S2.XLSX-11 Sigpathways In AA P 0 001-Unnamed 43 TEAD1
Study: PMC3102637
